Organism: Homo sapiens
Source: Rat Genome Database disease ontology annotations
Evidence codes: IAGP association of genotype and phenotype

Genes annotated directly (1):
- WDR19 (WD repeat domain 19): IAGP from ClinVar; IAGP from OMIM; IAGP from ClinVar PMID:16199547; 6 more

Disease: Senior-Loken syndrome 8
A Senior-Loken syndrome that has material basis in homozygous or compound heterozygous mutation in the WDR19 gene on chromosome 4p14.
Identifier: DOID:0061282
Synonyms: SLSN8
Parent terms: is a Senior-Loken syndrome
